Set: TPK3
Species: Saccharomyces cerevisiae
Database: YeastEnrichr library PPI Hubs BioGRID 2018
Set type: interaction partners of the named gene

Genes (112):
INP51, RPP1A, PKH1, TIF4631, CMK1, ECM7, UBP8, MLS1, MBR1, SES1, MRPL7, AKL1, APN1, RPP2B, YHR033W, SEC39, CWC25, NTH1, SEC27, ALG6, BAG7, ATG29, PCL9, HOM2, ADE17,
VAM10, GIP2, GPH1, SSO1, STR3, PTK2, YBR298C-A, IMA3, CDC36, ADE5, TPK2, DHH1, IRA2, VPS27, MTG2, SPE2, ADD37, PFS1, UBX2, DAP2, SSN2, SIT1, TPK3, RGA2, HSP82,
WHI3, CMS1, CCA1, MRS2, APE2, CCR4, MNR2, ZUO1, GPB2, RPS3, KIN3, PFK1, RPS19A, RGD3, SBP1, PKP2, OPI1, NNK1, DDP1, DOS2, YJL070C, ELP2, NOP53, SPP1, YPT53,
YIF1, TMA22, CPR6, VIP1, RPL4A, ATG1, SNX41, SIS2, IGD1, ZIP1, REC104, ERG24, YCK1, PNT1, TUF1, CMK2, KEL1, HOG1, RGT1, YPT7, MAK5, BCY1, MPS2, BUD14, SKA1,
AVT1, GLC7, PDC1, JJJ1, CDC15, SRO9, LCL1, TRX1, TPK1, KSP1, PAT1, ISF1
